Gene list: POM152
Organism: Saccharomyces cerevisiae
Source: YeastEnrichr library PPI Hubs BioGRID 2018
Set type: interaction partners of the named gene

Genes (51):
- ASM4 (FG-nucleoporin ASM4)
- BFR1 (Bfr1p)
- CDC28 (cyclin-dependent serine/threonine-protein kinase CDC28)
- DED1 (DEAD-box ATP-dependent RNA helicase DED1)
- DHH1 (DExD/H-box ATP-dependent RNA helicase DHH1)
- GCR1 (transcription regulator GCR1)
- GLE1 (nucleoporin GLE1)
- GLE2 (RNA export factor GLE2)
- HEH2 (Heh2p)
- IKS1 (protein kinase IKS1)
- ISW1 (chromatin-remodeling ATPase ISW1)
- MCD1 (kleisin alpha)
- MLP1 (Mlp1p)
- MLP2 (Mlp2p)
- NAB2 (mRNA-binding protein NAB2)
- NDC1 (Ndc1p)
- NIC96 (linker nucleoporin NIC96)
- NSP1 (FG-nucleoporin NSP1)
- NUP1 (FG-nucleoporin NUP1)
- NUP100 (FG-nucleoporin NUP100)
- NUP116 (FG-nucleoporin NUP116)
- NUP145 (nucleocytoplasmic transporter NUP145)
- NUP157 (Nup157p)
- NUP170 (Nup170p)
- NUP192 (Nup192p)
- NUP42 (FG-nucleoporin NUP42)
- NUP49 (FG-nucleoporin NUP49)
- NUP53 (FG-nucleoporin NUP53)
- NUP57 (FG-nucleoporin NUP57)
- NUP60 (FG-nucleoporin NUP60)
- NUP82 (linker nucleoporin NUP82)
- NUP84 (Nup84p)
- POM152 (Pom152p)
- POM33 (nucleoporin POM33)
- POM34 (Pom34p)
- PUF2 (Puf2p)
- PUF3 (mRNA-binding protein PUF3)
- SEH1 (Seh1p)
- SHY1 (cytochrome oxidase assembly protein SHY1)
- SIR4 (chromatin-silencing protein SIR4)
- SMC3 (cohesin subunit SMC3)
- SPC110 (Spc110p)
- SRC1 (Src1p)
- SSA1 (Hsp70 family ATPase SSA1)
- SSA2 (Hsp70 family chaperone SSA2)
- SSC1 (Hsp70 family ATPase SSC1)
- SSE1 (adenyl-nucleotide exchange factor SSE1)
- TEF1 (translation elongation factor EF-1 alpha)
- UTP8 (Utp8p)
- WHI3 (mRNA-binding protein WHI3)
- YOP1 (Yop1p)
